# nucleus organization

Organism: Bos taurus
Source: Gene Ontology annotations
Aspect: biological process
Evidence codes: IBA biological aspect of ancestor; IEA electronic annotation

A process that is carried out at the cellular level which results in the assembly, arrangement of constituent parts, or disassembly of the nucleus.

Genes annotated directly (1):
- PRM2 (protamine 2): involved in, IBA

Genes annotated directly: involved in, IEA (8):
- VPS4A (vacuolar protein sorting 4 homolog A)
- CHMP6 (charged multivesicular body protein 6)
- VPS4B (vacuolar protein sorting 4 homolog B)
- CHMP4A (charged multivesicular body protein 4A)
- CHMP3 (charged multivesicular body protein 3)
- CHMP5 (charged multivesicular body protein 5)
- CHMP4C (charged multivesicular body protein 4C)
- CHMP1B (charged multivesicular body protein 1B)

Further genes annotated to more specific terms (62):
- A0AAF6DM04
- AGFG1 (ArfGAP with FG repeats 1)
- AGFG2 (ArfGAP with FG repeats 2)
- AKAP8L (A-kinase anchoring protein 8 like)
- ANKLE2 (ankyrin repeat and LEM domain containing 2)
- BANF1 (barrier to autointegration nuclear assembly factor 1)
- BEND3 (BEN domain containing 3)
- BRDT (bromodomain testis associated)
- CCER1 (coiled-coil glutamate rich protein 1)
- CHD5 (chromodomain helicase DNA binding protein 5)
- CTDNEP1 (CTD nuclear envelope phosphatase 1)
- DES (desmin)
- DMPK (DM1 protein kinase)
- ETS1 (ETS proto-oncogene 1, transcription factor)
- FXR1 (FMR1 autosomal homolog 1)
- H2BC1 (H2B clustered histone 1)
- HABP4 (hyaluronan binding protein 4)
- KAT5 (lysine acetyltransferase 5)
- LEMD2 (LEM domain nuclear envelope protein 2)
- LMNA (lamin A/C)
- LMNB1 (lamin B1)
- LMNB2 (lamin B2)
- NDC1 (NDC1 transmembrane nucleoporin)
- NEMP1 (nuclear envelope integral membrane protein 1)
- NUP107 (nucleoporin 107)
- NUP133 (nucleoporin 133)
- NUP153 (nucleoporin 153)
- NUP205 (nucleoporin 205)
- NUP93 (nucleoporin 93)
- NUP98 (nucleoporin 98 and 96 precursor)
- PADI4 (peptidyl arginine deiminase 4)
- PIWIL1 (piwi like RNA-mediated gene silencing 1)
- PML (PML nuclear body scaffold)
- PRM1 (protamine 1)
- PSME4 (proteasome activator subunit 4)
- REEP4 (receptor accessory protein 4)
- RNF8 (ring finger protein 8)
- RRP8 (ribosomal RNA processing 8)
- RTN4 (reticulon 4)
- SEH1L (SEH1 like nucleoporin)
- SIRT1 (sirtuin 1)
- SIRT2 (sirtuin 2)
- SMARCA5 (SWI/SNF related, matrix associated, actin dependent regulator of chromatin, subfamily a, member 5)
- SPAST (spastin)
- SUN2 (Sad1 and UNC84 domain containing 2)
- SUV39H1 (SUV39H1 histone lysine methyltransferase)
- SYCP3 (synaptonemal complex protein 3)
- TARDBP (TAR DNA binding protein)
- TNP1 (transition protein 1)
- TNP2 (transition protein 2)
- TOR1AIP1 (torsin 1A interacting protein 1)
- TOR1B (torsin family 1 member B)
- TPR (translocated promoter region, nuclear basket protein)
- TSSK6 (testis specific serine kinase 6)
- USP36 (ubiquitin specific peptidase 36)
- USPL1 (ubiquitin specific peptidase like 1)
- VRK1 (VRK serine/threonine kinase 1)
- WBP2NL (WBP2 N-terminal like)
- WEE2 (WEE2 oocyte meiosis inhibiting kinase)
- WRAP53 (WD repeat containing antisense to TP53)
- ZMPSTE24 (zinc metallopeptidase STE24)
- ZPR1 (ZPR1 zinc finger)

Identifier: GO:0006997
Synonyms: nuclear organisation; nuclear organization
Parent terms: is a organelle organization
Child terms with annotated genes: nuclear envelope organization (25); nuclear pore organization (11); nucleolus organization (7); spermatid nucleus differentiation (15); spermatid nucleus elongation (1); nuclear body organization (8); female pronucleus assembly (2); male pronucleus assembly (1); nuclear matrix organization (1); nuclear pore localization (4)
